ZNF473
Homo sapiens, miEAA, NPInter mature

microRNAs (3):
- hsa-miR-142-3p
- hsa-miR-378a-5p
- hsa-miR-877-3p
